Gene set: mapkapk2
Species: Homo sapiens
Database: Harmonizome dataset GeneRIF Biological Term Annotations
Description: mitogen-activated protein kinase-activated protein kinase 2. This gene encodes a member of the Ser/Thr protein kinase family. This kinase is regulated through direct phosphorylation by p38 MAP kinase. In conjunction with p38 MAP kinase, this kinase is known to be involved in many cellular processes including stress and inflammatory responses, nuclear export, gene expression regulation and cell proliferation. Heat shock protein HSP27 was shown to be one of the substrates of this kinase in vivo. Two transcript variants encoding two different isoforms have been found for this gene. [provided by RefSeq, Jul 2008] (NCBI Entrez Gene Database, 9261)
Set type: biological term
Association: gene-biological term associations from literature-supported statements describing functions of genes
Measurement: association by literature curation

Genes (11):
ARPC5 BAG2 EGFR HSPB1 MAP2K3 MAP2K6 MAPK1 MAPKAPK2 MMP2 RPS6KA5 RTN4
